Pathway: Iminoglycinuria
Species: Rattus norvegicus
Database: PathWhiz, Enrichment Map gene sets
Identifier: PW000219
Note: members projected from human orthologs

Genes (29):
Slc7a9, Atp1a3, Atp1a4, Clcnkb, Scnn1b, Nr3c2, Slc3a2, Scnn1a, Scnn1g, Slc14a2, Slc7a8, Slc12a6, Slc7a6, Atp1a1, Atp1b3, Slc12a3, Slc7a7, Atp1b2, Slc22a6, Slc38a4, Atp1b1, Slc3a1, Slc12a1, Fxyd2, Atp1a2,
Slc22a2, Slc7a5, Slc6a20a, Slc1a1
